Transcription factor: HNF4A (hepatocyte nuclear factor 4 alpha)
Species: Homo sapiens
Database: ChEA3 tissue library, hematopoietic
Content: genes co-expressed with the factor in samples of this tissue

Co-expressed genes (300):
RP5-925F19.1, ABHD17AP8, FGF7P2, SCN2A, AC073135.4, RP11-822E23.5, MTCO1P43, RP11-358N4.3, SNRPCP17, OR7A3P, NMNAT1P3, NKX3-1, GLUD1P4, RP11-312J18.7, LINC02572, GS1-541M1.2, OR6Q1, FOSL1P1, TLR12P, RP11-12D5.2, SMCP, ZNHIT1P1, ENPP7P1, RP11-790I12.3, CEACAMP8,
KRTAP4-11, FAM201B, RP11-241F15.5, RP11-1281K21.9, RP1-85D24.1, HLA-F, RP11-159K7.1, VN1R69P, RP1-85D24.2, AP000889.2, NEFMP1, ZNF735, KRT18P47, ZNF829, ANKRD26P2, RP1-85D24.3, TAAR2, GAPDHP37, CIMAP1D, SRIP3, RP11-88L20.1, DMRTA2, AC018865.5, DRAM2, OR5AK2,
ZKSCAN5, CTC-412M14.6, ARL13B, USP44, NME5, MRGPRX1, PON2, FGFR3P5, OR4A41P, APCDD1L, SRIP2, DNAH17, ASB7, FOSL1, WWC1, TRBV6-9, AADACL4, APOOP1, PPP1R2B, POLR1HASP, ENSAP1, SRGAP1, CTD-2345H1.1, MYORG, VN2R9P,
ARHGEF10, NBEAL1, RP11-195C7.3, DCP1A, DKK4, OR51C1, TARM1, COX6CP6, RP11-143E21.1, NKAIN1P1, AL023806.1, MUSK, DUX4L18, HSPA8P6, PLD5, KDM2B, CYB5R4, TPD52L1, RP11-439K3.4, RP11-146D12.5, SIGLEC28P, DNAH3, UNC80, CADPS, TRIM60P9Y,
C5orf15, SAG, CTD-2336H13.1, AC104304.4, ZNF713, FABP2, ERBB4, RP11-551L14.4, GDPGP1, CTD-2290C23.1, CMC2, STK17A, SOWAHB, ERBB2, RPH3A, RARRES2P5, PDSS1, FBXO31, XRCC6P4, CCDC170, SSUH2, PAQR8, RP11-570L14.1, SVEP1, RP11-606M12.1,
RP3-340B19.5, SLC18A1, STAP2, OR9M1P, NPB, CPN2, CTD-2267D19.7, RP11-402K9.1, RP3-419C19.3, RP11-286H14.1, ABCA9, DOCK11, SYTL2, CYP4F11, AKR1B15, RP1-27O5.3, SEC14L3, TIMM21, RP11-62H7.3, MTND2P12, PRKX, LRRK1, ECE1, WIPF2, RNF121,
H2BC16P, VGLL3, FCRL3, SLC25A53, CTB-49A3.1, DEPDC1B, TRPC7, RP5-1000K24.2, ZNF321P, ZBTB26, C2orf78, ZNF471, KCNH5, CAPRIN2, OPRD1, INSL6, FAM197Y7, TBC1D5, STOML1, PHKG1P2, EFCAB11, TUBB8B, RP11-262H14.5, SEPTIN7P2, FAM228B,
APOL4, SYNPR, C4orf36, RP11-1016B18.1, OR8I4P, TBX6, CTD-2298J14.1, TRIM4, NALCN, CTD-2309H9.4, SLC46A1, WDR97, WIZP1, RP11-286H14.2, KCNV1, MFAP3, ZBP1, IDNK, ASAP3, CATSPERG, PRR16, GGPS1, RPL31P33, TMEM119, ABAT,
SIM2, FLVCR1, RP11-545E8.1, CALHM5, BICDL1, WDPCP, NHSL1, TRAV31, DLEC1, OR5AK3P, SIGLEC11, CNKSR3, ZNF528, MFN1, ARL10, MYO5A, DLGAP1, EFCAB3, KIFC3, OSTCP5, RPAP2, RP11-730A19.5, OTOP3, IZUMO2, RP11-323A7.1,
BICRA, KCNB1, GABRP, CYP11A1, MIPOL1, SCGB3A2, RAB11FIP4, TRMT112P7, AC097374.2, CPLANE1, OR4A14P, CFAP107, RP11-589M2.1, PATJ, SLC30A4, SP100, MAP1LC3C, CCDC90B, CP, RP11-327P2.7, RP11-473E1.1, RP11-609L23.3, RP11-164O23.5, RP11-413E6.2, KRTAP22-1,
RP11-345P4.11, LL22NC03-48A11.14, RP11-169D4.4, SERF1AP1, RPL12P45, RP11-317M22.1, GSDMA, OR7E99P, RP11-453D16.1, CHST9, VDAC1P12, RP11-56P9.4, AC010468.3, GXYLT1P4, TMEM212, AC068287.1, CYP2C9, MTATP6P30, RP3-336K20__B.2, RP11-1072C15.1, DOC2A, TECRL, RP11-163O19.16, SCN8A, SLC3A1,
FRK, PLEKHA1, WHAMMP3, TLCD2, RP11-124L9.2, RP11-478H13.4, RP11-522B15.1, TCAF2, SLC44A3-AS1, OR9K2, ADGRF1, VN1R67P, TRAV32, XXYAC-YR12DB5.1, TTC7B, PDCL2P2, REPS2, FETUB, SCD5, LIMK1, SLC9D1, OR51A6P, TEFM, TRIM53AP, RP11-163O19.8
